GO term: pigmentation
Species: Xenopus tropicalis
Database: Gene Ontology annotations
Description: The accumulation of pigment in an organism, tissue or cell, either by increased deposition or by increased number of cells.
Identifier: GO:0043473
Parent terms: is a biological_process
Child terms with annotated genes: cellular pigmentation (17); pigment metabolic process involved in pigmentation (4); pigment accumulation (1); developmental pigmentation (16)
Aspect: biological process
Evidence codes: IBA biological aspect of ancestor; IEA electronic annotation

Genes annotated directly (1):
- lyst (lysosomal trafficking regulator): acts upstream of or within, IEA | involved in, IBA

Genes annotated directly: involved in, IBA (4):
- hps3 (HPS3, biogenesis of lysosomal organelles complex 2 subunit 1)
- LOC100486242 (tyrosinase-like)
- LOC100492641 (tyrosinase-like)
- tyr (tyrosinase)

Further genes annotated to more specific terms (31):
- abcb6 (ATP binding cassette subfamily B member 6 (LAN blood group))
- ap3b1 (adaptor related protein complex 3 subunit beta 1)
- arl6 (ARF like GTPase 6)
- atp6v1h (ATPase, H+ transporting, lysosomal 50/57kDa, V1 subunit H)
- bbs5 (Bardet-Biedl syndrome 5)
- dct (dopachrome tautomerase)
- ednra (endothelin receptor type A)
- ednrb (endothelin receptor type B)
- ednrb2 (endothelin receptor B subtype 2)
- gpr143 (G protein-coupled receptor 143)
- gpr143l (G protein-coupled receptor 143 like)
- hps1 (HPS1, biogenesis of lysosomal organelles complex 3 subunit 1)
- hps4 (HPS4, biogenesis of lysosomal organelles complex 3 subunit 2)
- hps5 (Hermansky-Pudlak syndrome 5)
- hps6 (HPS6, biogenesis of lysosomal organelles complex 2 subunit 3)
- LOC100144286
- LOC100492396 (melanoregulin)
- lrmda (leucine rich melanocyte differentiation associated)
- mfsd12 (major facilitator superfamily domain containing 12)
- mitf (melanocyte inducing transcription factor)
- mreg (melanoregulin)
- oca2 (oculocutaneous albinism II)
- pikfyve (phosphoinositide kinase, FYVE finger containing)
- pmel (premelanosome protein)
- pomc (proopiomelanocortin)
- rab11a (RAB11A, member RAS oncogene family)
- shroom2 (shroom family member 2)
- slc2a7 (solute carrier family 2 member 7)
- slc45a2 (solute carrier family 45 member 2)
- sox10 (SRY-box 10)
- tyrp1 (tyrosinase-related protein 1)
